microRNA set: GO0048265 response to pain
Species: Mus musculus
Database: miEAA, miRWalk GO mature

microRNAs (12):
- mmu-let-7b-5p
- mmu-miR-136-5p
- mmu-miR-15a-5p
- mmu-miR-181a-5p
- mmu-miR-181b-5p
- mmu-miR-190a-5p
- mmu-miR-301b-3p
- mmu-miR-34b-5p
- mmu-miR-362-5p
- mmu-miR-541-5p
- mmu-miR-758-3p
- mmu-miR-7b-5p
